# lateral motor column neuron migration (GO:0097477)

Organism: Homo sapiens
Source: miEAA, GO Annotations indirect mature

microRNAs (4):
- hsa-miR-141-3p
- hsa-miR-200a-3p
- hsa-miR-302c-5p
- hsa-miR-552-5p
